# msl complex

Organism: Homo sapiens
Source: Harmonizome dataset COMPARTMENTS Text-mining Protein Localization Evidence Scores
Set type: cellular component
Association: protein-cellular component associations from automated text-mining of biomedical literature
Measurement: association by text-mining

A histone acetyltransferase complex that catalyzes the acetylation of a histone H4 lysine residue at position 16. In human, it contains the catalytic subunit MOF, and MSL1, MSL2 and MSL3. (Gene Ontology, GO_0072487)

Genes (26):
MSL2, MSL3, H4C8, H4C9, H4C11, H4C4, H4C5, H4C6, H4C1, H4C2, H4C3, H4C15, H4C14, H4C12, H4C16, H4C13, KMT5A, SETD2, KMT5C, RNF20, MCRS1, MEIS1, HOXD9, SUPT5H, HOXA9,
LGALS4
